GO term: cellular response to insulin stimulus
Species: Sus scrofa
Database: Gene Ontology annotations
Description: Any process that results in a change in state or activity of a cell (in terms of movement, secretion, enzyme production, gene expression, etc.) as a result of an insulin stimulus. Insulin is a polypeptide hormone produced by the islets of Langerhans of the pancreas in mammals, and by the homologous organs of other organisms.
Identifier: GO:0032869
Parent terms: is a response to insulin; is a cellular response to peptide hormone stimulus
Child terms with annotated genes: insulin receptor signaling pathway (35); glucose import in response to insulin stimulus (5)
Aspect: biological process
Evidence codes: IBA biological aspect of ancestor; IDA direct assay; IEA electronic annotation; ISS sequence or structural similarity

Genes annotated directly (10):
- BGLAP (bone gamma-carboxyglutamate protein): involved in, ISS
- DPEP1 (dipeptidase 1): involved in, IDA (occurs in epithelial cell of proximal tubule) PMID:17615681
- FOXO1 (forkhead box O1): involved in, ISS
- INHBB (inhibin subunit beta B): involved in, IEA; ISS
- PCK1 (phosphoenolpyruvate carboxykinase 1): involved in, ISS; IEA
- PLA2G1B (phospholipase A2 group IB): involved in, IDA PMID:1918029
- PPARG (peroxisome proliferator activated receptor gamma): involved in, ISS
- PRKCI (protein kinase C iota): involved in, IBA; IEA
- SLC2A4 (solute carrier family 2 member 4): involved in, IEA; IBA
- TRARG1 (trafficking regulator of GLUT4 (SLC2A4) 1): involved in, IBA; IEA

Genes annotated directly: involved in, IBA (9):
PKLR, PRKCZ, INSIG2, RPS6KB1, DENND4C, LPIN2, INSIG1, PKM, LPIN3

Genes annotated directly: involved in, IEA (23):
IRS1 RB1 SLC25A33 GOT1 HDAC9 MAPKAP1 ENPP1 IRS2 GPLD1 PARP1 PIK3R2 PIK3R1 POU4F2 PCSK9 SYAP1 GSK3A MTOR CAPN10 KAT2B PRKDC CPEB2 OTOP1 TBC1D4

Further genes annotated to more specific terms (31):
CAV2, PDPK1, GRB10, STXBP4, RAF1, SLC27A1, FOXO4, INSRR, MAPK3, RARRES2, SLC27A4, PDK2, FOXC2, AKT2, IRS4, INSR, ZDHHC7, DNAI1, FER, AKT3, GRB14, SOS2, PDK4, APC, SOCS7,
PIK3R3, INS, MTCL2, C2CD5, BCAR3, IRS3
